Organism: Xenopus tropicalis
Source: Alliance of Genome Resources disease annotations
Evidence codes: IEA electronic annotation

Associated genes (1):
- pxdn (peroxidasin): implicated via orthology, IEA based on PXDN (Hsa)

Disease: anterior segment dysgenesis 7
An anterior segment dysgenesis that has material basis in homozygous or compound heterozygous mutation in the PXDN gene on chromosome 2p25.
Identifier: DOID:0080612
Synonyms: ASGD7; COPOA; sclerocornea with other ocular anomalies
Parent terms: is a autosomal recessive disease; is a anterior segment dysgenesis
